Gene group: Lysophosphatidic acid receptors (LPAR)
Species: Homo sapiens
Database: HGNC gene groups
Identifier: HGNC group 205
Parent terms: subgroup of Lipid like receptors

Members (6):
- LPAR1 (lysophosphatidic acid receptor 1)
- LPAR2 (lysophosphatidic acid receptor 2)
- LPAR3 (lysophosphatidic acid receptor 3)
- LPAR4 (lysophosphatidic acid receptor 4)
- LPAR5 (lysophosphatidic acid receptor 5)
- LPAR6 (lysophosphatidic acid receptor 6)
